# xenopus

Organism: Homo sapiens
Source: Harmonizome dataset Phosphosite Textmining Biological Term Annotations
Set type: biological term
Association: protein-biological term associations by occurrence of biological term in abstracts of publications describing phosphosite on protein
Measurement: association by text-mining

Genes (208):
AKT1, AQP1, AQP2, AQP4, ASIC1, ATM, AURKA, AURKB, AVEN, AXIN1, BANF1, BIRC5, BMP15, BRAF, BRCA1, CABP1, CACNA1B, CACNA1E, CALM1, CAMK2A, CANX, CASP2, CASP9, CCNB1, CDC25A,
CDC25B, CDC25C, CDK1, CDK2, CDK5, CDKN1B, CDV3, CENPA, CFTR, CHEK1, CHEK2, CHRNA4, CHRNA7, CLCN1, CLCN2, CLSPN, CNGA1, CNGB1, CNGB3, CPEB1, CRK, CSNK1D, CTNNB1, CYSLTR1, DCC,
DVL1, DYNC1LI1, DZIP1, EGFR, EMD, EPHA4, ESPL1, EZR, FBXO43, FBXO5, FOXG1, FRAT1, FXYD1, GATA4, GJA1, GLI3, GRB14, GRIA1, GRIN2A, GRIN2B, GRK7, GRM1, H2AX, H3C1, HMGN1,
IGF2BP1, ILF3, INSR, ITPR1, KCNA1, KCNA2, KCNC3, KCNC4, KCND2, KCNE1, KCNH2, KCNJ1, KCNJ12, KCNJ13, KCNJ3, KCNJ4, KCNJ5, KCNK10, KCNK18, KCNK2, KCNK3, KCNK9, KCNMA1, KCNN4, KCNQ1,
KCNQ2, KCNQ3, KCNT1, KIF11, KIF2C, KSR1, LATS2, LBR, LEMD3, LRP6, LTB4R, MAP2K1, MAP2K2, MAPK1, MAPK3, MBD3, MIP, MOS, MRE11, MYL12B, NCAM1, NCAPG, NCAPH, NEDD1, NEDD4L,
NEK9, NEUROG1, NFKBIA, NFKBIB, NFKBIE, NIFK, NINL, NKX2-5, NME1, NOS2, NUCLEOLIN, OPRD1, OPRK1, OPRM1, P2RX1, P2RX2, PAK1, PBK, PDCD6IP, PDE3A, PIKFYVE, PIN1, PKD2, PKMYT1, PKN1,
PLK1, PPP2R5D, PRKAA1, PTBP1, PTK2, PTPN11, PXN, RACK1, RAF1, RAN, RBBP8, RBM8A, RCC1, RELA, RGS10, RGS7, RPA2, SCN2A, SCN5A, SCNN1A, SCNN1B, SCNN1G, SF3B1, SGK1, SLBP,
SLC12A1, SLC12A2, SLC12A3, SLC12A4, SLC12A5, SLC14A2, SLC1A1, SLC1A2, SLC1A6, SLC2A4, SLC38A3, SLC6A4, SLC6A6, SMAD1, SMAD2, SMARCAL1, SMC1A, SPRY2, SRC, SSB, STK11, STK39, TACC3, TH, THRA,
TICRR, TP53, TRPV1, VIM, WEE1, WEE2, WNK1, WNK4
